# DNA catabolic process

Organism: Mus musculus
Source: Gene Ontology annotations
Aspect: biological process
Evidence codes: IBA biological aspect of ancestor; IDA direct assay; IEA electronic annotation; IMP mutant phenotype; ISO sequence orthology; ISS sequence or structural similarity; TAS traceable author statement

The cellular DNA metabolic process resulting in the breakdown of DNA, deoxyribonucleic acid, one of the two main types of nucleic acid, consisting of a long unbranched macromolecule formed from one or two strands of linked deoxyribonucleotides, the 3'-phosphate group of each constituent deoxyribonucleotide being joined in 3',5'-phosphodiester linkage to the 5'-hydroxyl group of the deoxyribose moiety of the next one.

Genes annotated directly (15):
- Apex1 (apurinic/apyrimidinic endonuclease 1): involved in, IEA; ISO
- Dffb (DNA fragmentation factor, beta subunit): involved in, IEA; ISO
- Dnase1 (deoxyribonuclease I): involved in, IDA PMID:29191910; IEA; IBA
- Dnase1l1 (deoxyribonuclease 1-like 1): involved in, IEA; IBA
- Dnase1l2 (deoxyribonuclease 1-like 2): acts upstream of or within, IMP (occurs in corneocyte) PMID:21307874; IMP (occurs in nail) PMID:21307874; IMP (occurs in hair shaft) PMID:21307874 | involved in, IEA; IBA
- Dnase1l3 (deoxyribonuclease 1-like 3): involved in, IDA PMID:29191910; IEA
- Dnase2a (deoxyribonuclease II alpha): acts upstream of or within, IMP (occurs in macrophage; occurs in liver) PMID:15568025; IMP PMID:18991290 | involved in, IDA PMID:23516607
- Endog (endonuclease G): involved in, TAS PMID:18309324; IEA
- Fbh1 (F-box DNA helicase 1): acts upstream of or within, ISO
- Isg20 (interferon-stimulated protein): involved in, IBA; ISO
- Mus81 (MUS81 structure-specific endonuclease subunit): acts upstream of or within, ISO | involved in, IEA
- Rexo4 (REX4, 3'-5' exonuclease): involved in, IBA; IEA; ISO
- Setmar (SET domain without mariner transposase fusion): involved in, ISO
- Trex1 (three prime repair exonuclease 1): acts upstream of or within, IMP PMID:18724932; IMP PMID:19923437; IDA PMID:20871604; IMP PMID:23993650; 1 more | involved in, IBA
- Trex2 (three prime repair exonuclease 2): involved in, IBA

Genes annotated directly: involved in, ISS; IEA; ISO (4):
- Nme5 (NME/NM23 family member 5)
- Nme7 (NME/NM23 family member 7)
- Nme1 (NME/NM23 nucleoside diphosphate kinase 1)
- Nme8 (NME/NM23 family member 8)

Further genes annotated to more specific terms (8):
- Blvra (biliverdin reductase A)
- Vps54 (VPS54 GARP complex subunit)
- Dffa (DNA fragmentation factor, alpha subunit)
- Dnase2b (deoxyribonuclease II beta)
- Dicer1 (dicer 1, ribonuclease type III)
- Foxl2 (forkhead box L2)
- Cck (cholecystokinin)
- Exog (exo/endonuclease G)

Identifier: GO:0006308
Synonyms: DNA breakdown; DNA catabolism; DNA degradation
Parent terms: is a DNA metabolic process; is a nucleic acid catabolic process
Child terms with annotated genes: apoptotic DNA fragmentation (13); mitochondrial DNA catabolic process (1)
